acrostichal bristle
Drosophila melanogaster, FlyBase phenotype annotations (phenotypic class, or the anatomical structure affected)

Microchaeta of the scutum of the adult dorsal mesothorax in the acrostichal region. They are located on either side of the midline and medially to the dorsocentral region. These bristles are arranged roughly in anterior/posterior rows, with a few rows present.

Identifier: FBbt:00004320
Parent terms: is a microchaeta; is a adult thoracic mechanosensory chaeta; is a bristle of mesothoracic tergum; part of scutum

Genes whose perturbation gives this phenotype (4):
- sm (smooth): sm<3> PMID:9178010; sm<1> PMID:9178010
- ac (achaete): ac<Hw-49c> PMID:14158609
- wl (whirly): wl<1>
- sca (scabrous): sca<BP2> PMID:11784069
